Organism: Homo sapiens
Source: miEAA, TransmiR Transcription factors precursor

microRNAs (781):
hsa-mir-5706 hsa-mir-4641 hsa-mir-7850 hsa-mir-500a hsa-mir-6826 hsa-mir-6513 hsa-mir-586 hsa-mir-125b-2 hsa-mir-5090 hsa-mir-378i hsa-mir-19b-1 hsa-mir-324 hsa-mir-3688-2 hsa-mir-1286 hsa-mir-106b hsa-mir-7854 hsa-mir-181a-2 hsa-mir-4667 hsa-mir-6807 hsa-mir-3140 hsa-mir-6741 hsa-mir-646 hsa-mir-3166 hsa-mir-3611 hsa-mir-12119
hsa-mir-7846 hsa-mir-1289-1 hsa-mir-3680-1 hsa-mir-4784 hsa-mir-637 hsa-mir-4678 hsa-mir-6855 hsa-mir-761 hsa-mir-23b hsa-mir-569 hsa-mir-3658 hsa-mir-5696 hsa-mir-7108 hsa-mir-6887 hsa-mir-8072 hsa-mir-5585 hsa-mir-6836 hsa-mir-5690 hsa-let-7a-3 hsa-mir-215 hsa-let-7g hsa-mir-6894 hsa-mir-639 hsa-mir-4781 hsa-mir-4720
hsa-mir-548a-3 hsa-mir-4999 hsa-mir-3176 hsa-mir-5704 hsa-mir-5093 hsa-mir-5089 hsa-mir-4458 hsa-mir-6716 hsa-mir-6510 hsa-mir-6124 hsa-mir-1273h hsa-mir-6825 hsa-mir-638 hsa-mir-501 hsa-mir-365b hsa-mir-6873 hsa-mir-1322 hsa-mir-6840 hsa-mir-554 hsa-mir-345 hsa-mir-1304 hsa-mir-192 hsa-mir-1255b-2 hsa-mir-4774 hsa-mir-211
hsa-mir-5009 hsa-mir-28 hsa-mir-21 hsa-mir-3199-2 hsa-mir-7106 hsa-mir-3618 hsa-mir-3179-3 hsa-mir-548t hsa-mir-4257 hsa-mir-6769a hsa-mir-10392 hsa-mir-3610 hsa-mir-6077 hsa-mir-3650 hsa-mir-545 hsa-mir-10393 hsa-mir-664b hsa-mir-190a hsa-mir-26b hsa-mir-6849 hsa-mir-6773 hsa-mir-6793 hsa-mir-4736 hsa-mir-3117 hsa-mir-574
hsa-mir-8064 hsa-mir-5698 hsa-mir-181c hsa-mir-378j hsa-mir-611 hsa-mir-4522 hsa-mir-365a hsa-mir-7976 hsa-mir-4276 hsa-mir-6822 hsa-mir-4526 hsa-mir-671 hsa-mir-1825 hsa-mir-3200 hsa-mir-644a hsa-mir-10525 hsa-mir-26a-2 hsa-mir-4477a hsa-mir-550a-1 hsa-mir-6882 hsa-mir-663a hsa-mir-6843 hsa-mir-202 hsa-mir-4517 hsa-mir-2467
hsa-mir-584 hsa-mir-6738 hsa-mir-3651 hsa-mir-4485 hsa-mir-12126 hsa-mir-3133 hsa-mir-30c-1 hsa-mir-16-2 hsa-mir-6499 hsa-mir-4738 hsa-mir-4713 hsa-mir-4263 hsa-mir-760 hsa-mir-6818 hsa-mir-6775 hsa-mir-3139 hsa-mir-3162 hsa-mir-6850 hsa-mir-4739 hsa-mir-101-2 hsa-mir-6869 hsa-mir-592 hsa-mir-4714 hsa-mir-3177 hsa-mir-148a
hsa-mir-770 hsa-mir-23a hsa-mir-4741 hsa-mir-6784 hsa-mir-4669 hsa-mir-194-2 hsa-mir-24-2 hsa-mir-548o-2 hsa-mir-6884 hsa-mir-6835 hsa-mir-548am hsa-mir-548an hsa-mir-532 hsa-mir-6778 hsa-mir-3945 hsa-mir-4315-1 hsa-mir-4725 hsa-mir-6753 hsa-mir-632 hsa-mir-7150 hsa-mir-6853 hsa-mir-1252 hsa-mir-3913-2 hsa-mir-661 hsa-mir-23c
hsa-mir-5001 hsa-mir-1302-3 hsa-mir-4310 hsa-mir-1343 hsa-mir-6854 hsa-mir-181d hsa-mir-625 hsa-mir-6848 hsa-mir-4679-2 hsa-mir-1914 hsa-mir-4663 hsa-mir-4751 hsa-mir-301b hsa-mir-6889 hsa-mir-320a hsa-mir-153-1 hsa-mir-3655 hsa-mir-1302-5 hsa-mir-10397 hsa-mir-6834 hsa-mir-6817 hsa-mir-4503 hsa-mir-4524a hsa-mir-3131 hsa-mir-5692c-2
hsa-mir-4654 hsa-mir-1228 hsa-mir-182 hsa-mir-6739 hsa-mir-483 hsa-mir-103a-1 hsa-mir-3179-1 hsa-mir-4441 hsa-mir-568 hsa-mir-3684 hsa-mir-199b hsa-mir-5192 hsa-mir-550a-3 hsa-mir-6721 hsa-mir-7852 hsa-mir-3155b hsa-mir-6863 hsa-mir-3670-1 hsa-mir-5587 hsa-mir-6823 hsa-mir-6751 hsa-mir-10399 hsa-mir-1225 hsa-mir-555 hsa-mir-383
hsa-mir-4729 hsa-mir-619 hsa-mir-4732 hsa-let-7c hsa-mir-5190 hsa-mir-505 hsa-mir-3121 hsa-mir-939 hsa-mir-766 hsa-mir-6757 hsa-mir-4644 hsa-mir-1539 hsa-mir-29b-2 hsa-mir-9-2 hsa-mir-4251 hsa-mir-548z hsa-mir-4256 hsa-mir-6832 hsa-mir-548c hsa-mir-3691 hsa-mir-1180 hsa-let-7i hsa-mir-6851 hsa-mir-1291 hsa-mir-2278
hsa-mir-1238 hsa-mir-7855 hsa-mir-362 hsa-mir-361 hsa-mir-6842 hsa-mir-6511b-1 hsa-mir-1290 hsa-mir-6874 hsa-mir-326 hsa-mir-6515 hsa-mir-4437 hsa-mir-6872 hsa-mir-5787 hsa-mir-6512 hsa-mir-11401 hsa-mir-4473 hsa-mir-3941 hsa-mir-552 hsa-mir-95 hsa-mir-10522 hsa-mir-6877 hsa-mir-7153 hsa-mir-561 hsa-mir-33a hsa-mir-6777
hsa-mir-4508 hsa-mir-6728 hsa-mir-4511 hsa-mir-581 hsa-mir-5702 hsa-mir-25 hsa-mir-6771 hsa-mir-4804 hsa-mir-1183 hsa-mir-1271 hsa-mir-499a hsa-mir-3134 hsa-mir-4695 hsa-mir-6502 hsa-mir-4444-1 hsa-mir-1915 hsa-mir-3180-5 hsa-mir-675 hsa-mir-6735 hsa-mir-7974 hsa-mir-3184 hsa-mir-1303 hsa-mir-922 hsa-mir-4258 hsa-mir-7161
hsa-mir-32 hsa-mir-4519 hsa-mir-6774 hsa-mir-3179-2 hsa-mir-4658 hsa-mir-1227 hsa-mir-610 hsa-mir-6881 hsa-mir-193b hsa-mir-6857 hsa-mir-6760 hsa-mir-608 hsa-mir-6763 hsa-mir-335 hsa-mir-3198-1 hsa-mir-6504 hsa-mir-6791 hsa-mir-6766 hsa-mir-6762 hsa-mir-1302-10 hsa-mir-6816 hsa-mir-1287 hsa-mir-27a hsa-mir-27b hsa-mir-2277
hsa-mir-4721 hsa-mir-877 hsa-mir-5003 hsa-mir-19a hsa-mir-4306 hsa-mir-4794 hsa-mir-7113 hsa-mir-6734 hsa-mir-3175 hsa-mir-567 hsa-mir-3173 hsa-mir-4504 hsa-mir-141 hsa-mir-4703 hsa-mir-3124 hsa-mir-589 hsa-mir-628 hsa-mir-937 hsa-mir-181b-2 hsa-mir-3646 hsa-mir-6779 hsa-mir-6758 hsa-mir-3122 hsa-mir-218-2 hsa-mir-6506
hsa-mir-3142 hsa-mir-616 hsa-mir-627 hsa-mir-548ax hsa-mir-6800 hsa-mir-4684 hsa-mir-6797 hsa-mir-451b hsa-mir-4513 hsa-mir-1182 hsa-mir-6781 hsa-mir-3665 hsa-mir-3664 hsa-mir-5708 hsa-mir-93 hsa-mir-3198-2 hsa-mir-103a-2 hsa-mir-6740 hsa-mir-583 hsa-mir-558 hsa-mir-6790 hsa-mir-4484 hsa-mir-6750 hsa-mir-144 hsa-mir-129-1
hsa-mir-6804 hsa-mir-4640 hsa-mir-5187 hsa-mir-4438 hsa-mir-6859-1 hsa-mir-4750 hsa-mir-648 hsa-mir-6819 hsa-mir-12135 hsa-mir-6888 hsa-mir-1306 hsa-mir-4765 hsa-mir-9983 hsa-mir-29c hsa-mir-3154 hsa-mir-20a hsa-mir-4779 hsa-mir-624 hsa-mir-3605 hsa-mir-3613 hsa-mir-571 hsa-mir-570 hsa-mir-4763 hsa-mir-12130 hsa-mir-636
hsa-mir-6820 hsa-mir-6719 hsa-mir-6508 hsa-mir-4496 hsa-mir-3667 hsa-mir-15b hsa-mir-548v hsa-mir-5188 hsa-mir-3136 hsa-mir-185 hsa-mir-4442 hsa-mir-6806 hsa-mir-6895 hsa-mir-6802 hsa-mir-6081 hsa-mir-4701 hsa-mir-4529 hsa-mir-3654 hsa-mir-5088 hsa-mir-30d hsa-mir-3194 hsa-mir-4728 hsa-mir-3137 hsa-mir-4646 hsa-mir-18a
hsa-mir-4758 hsa-mir-6070 hsa-mir-502 hsa-mir-4733 hsa-mir-4708 hsa-mir-1224 hsa-mir-5087 hsa-mir-4651 hsa-mir-4676 hsa-mir-4690 hsa-mir-3160-2 hsa-mir-4635 hsa-mir-330 hsa-mir-607 hsa-mir-484 hsa-mir-1267 hsa-mir-1307 hsa-mir-6752 hsa-mir-6827 hsa-mir-4679-1 hsa-mir-1288 hsa-mir-188 hsa-mir-940 hsa-mir-550b-1 hsa-mir-6810
hsa-mir-7844 hsa-mir-130b hsa-mir-1249 hsa-mir-548aa-2 hsa-mir-3085 hsa-mir-1184-1 hsa-mir-4645 hsa-mir-4795 hsa-mir-4762 hsa-mir-6730 hsa-mir-33b hsa-mir-8055 hsa-mir-198 hsa-mir-6799 hsa-mir-6516 hsa-mir-4319 hsa-mir-4435-1 hsa-mir-320e hsa-mir-660 hsa-mir-5684 hsa-mir-6812 hsa-mir-3909 hsa-mir-5000 hsa-mir-4434 hsa-mir-6809
hsa-mir-548ac hsa-mir-12121 hsa-mir-4761 hsa-mir-5697 hsa-mir-5091 hsa-mir-934 hsa-mir-4523 hsa-mir-1233-2 hsa-mir-374b hsa-mir-4653 hsa-mir-658 hsa-mir-4492 hsa-mir-1302-2 hsa-mir-4655 hsa-mir-548aw hsa-mir-1200 hsa-mir-138-2 hsa-mir-425 hsa-mir-5193 hsa-mir-6875 hsa-mir-4723 hsa-mir-3158-1 hsa-mir-7111 hsa-mir-6075 hsa-mir-4252
hsa-mir-3128 hsa-mir-491 hsa-mir-1913 hsa-mir-219a-1 hsa-mir-4467 hsa-mir-6786 hsa-mir-6509 hsa-mir-3160-1 hsa-mir-557 hsa-mir-762 hsa-mir-6885 hsa-mir-643 hsa-mir-605 hsa-mir-6794 hsa-mir-4796 hsa-mir-6862-1 hsa-mir-6749 hsa-mir-30b hsa-mir-1236 hsa-mir-130a hsa-mir-6815 hsa-mir-147b hsa-mir-148b hsa-mir-2909 hsa-mir-6084
hsa-let-7b hsa-mir-3652 hsa-mir-4474 hsa-mir-5004 hsa-mir-7107 hsa-mir-6831 hsa-mir-1260b hsa-mir-126 hsa-mir-6859-3 hsa-mir-194-1 hsa-mir-548ar hsa-mir-5584 hsa-mir-759 hsa-mir-339 hsa-mir-1908 hsa-mir-4771-1 hsa-mir-601 hsa-mir-8085 hsa-mir-4260 hsa-mir-4638 hsa-mir-6727 hsa-mir-4786 hsa-mir-3115 hsa-mir-10398 hsa-mir-4505
hsa-mir-454 hsa-mir-6133 hsa-mir-132 hsa-mir-548p hsa-mir-6878 hsa-mir-4648 hsa-mir-92a-1 hsa-mir-4278 hsa-mir-24-1 hsa-mir-3677 hsa-mir-26a-1 hsa-mir-4777 hsa-mir-3649 hsa-mir-629 hsa-mir-212 hsa-mir-151a hsa-mir-1292 hsa-mir-7109 hsa-mir-6879 hsa-mir-195 hsa-mir-640 hsa-mir-4730 hsa-mir-943 hsa-mir-5189 hsa-mir-1207
hsa-mir-4466 hsa-mir-6529 hsa-mir-5006 hsa-mir-4515 hsa-mir-8075 hsa-mir-1244-2 hsa-mir-301a hsa-mir-99a hsa-mir-374a hsa-mir-649 hsa-mir-200c hsa-mir-3680-2 hsa-mir-423 hsa-mir-1293 hsa-mir-6789 hsa-mir-6068 hsa-mir-4512 hsa-mir-431 hsa-mir-3670-3 hsa-mir-3153 hsa-mir-6743 hsa-mir-4315-2 hsa-mir-500b hsa-mir-10394 hsa-mir-4683
hsa-mir-6755 hsa-mir-591 hsa-mir-6829 hsa-mir-4270 hsa-mir-4766 hsa-mir-4706 hsa-mir-6505 hsa-mir-933 hsa-mir-6805 hsa-mir-8086 hsa-mir-3193 hsa-mir-12136 hsa-mir-11399 hsa-mir-635 hsa-mir-378a hsa-mir-6780b hsa-mir-3064 hsa-mir-6852 hsa-mir-3661 hsa-mir-4745 hsa-mir-3163 hsa-mir-4639 hsa-mir-5695 hsa-mir-4668 hsa-mir-6761
hsa-mir-6079 hsa-mir-4727 hsa-mir-4642 hsa-mir-4659b hsa-mir-1284 hsa-mir-4691 hsa-mir-3164 hsa-mir-5010 hsa-mir-3615 hsa-mir-3155a hsa-mir-3181 hsa-mir-6073 hsa-mir-3191 hsa-mir-553 hsa-mir-193a hsa-mir-7849 hsa-mir-421 hsa-mir-548aq hsa-mir-4803 hsa-mir-548at hsa-mir-1178 hsa-mir-12115 hsa-mir-3146 hsa-mir-451a hsa-mir-4308
hsa-mir-3150a hsa-mir-4312 hsa-mir-3132 hsa-mir-10396a hsa-mir-8077 hsa-mir-4498 hsa-mir-6862-2 hsa-mir-548d-2 hsa-mir-3202-1 hsa-mir-3662 hsa-mir-3143 hsa-mir-1278 hsa-mir-4659a hsa-mir-16-1 hsa-mir-1248 hsa-mir-6732 hsa-mir-548l hsa-mir-1234 hsa-mir-4773-2 hsa-mir-548au hsa-mir-597 hsa-mir-620 hsa-mir-4295 hsa-mir-6748 hsa-mir-6069
hsa-mir-4660 hsa-mir-4534 hsa-mir-548s hsa-mir-4782 hsa-mir-4280 hsa-mir-1302-11 hsa-mir-4488 hsa-mir-630 hsa-mir-15a hsa-mir-4771-2 hsa-mir-6833 hsa-mir-889 hsa-mir-5094 hsa-mir-1253 hsa-mir-3197 hsa-mir-4688 hsa-mir-3912 hsa-mir-6736 hsa-mir-647 hsa-mir-6844 hsa-mir-4716 hsa-mir-6796 hsa-mir-6125 hsa-mir-6754 hsa-mir-340
hsa-mir-6795 hsa-mir-3158-2 hsa-mir-6514 hsa-mir-606 hsa-mir-1976 hsa-mir-22 hsa-mir-17 hsa-mir-6726 hsa-mir-642b hsa-mir-6759 hsa-mir-107 hsa-mir-3619 hsa-mir-659 hsa-mir-3202-2 hsa-mir-3674 hsa-mir-4710 hsa-mir-3648-2 hsa-mir-7851 hsa-mir-4289 hsa-mir-320b-2 hsa-mir-6883 hsa-mir-6847 hsa-mir-4489 hsa-mir-6866 hsa-mir-196b
hsa-mir-585 hsa-mir-6803 hsa-mir-612 hsa-mir-1205 hsa-mir-4748 hsa-mir-3609 hsa-mir-497 hsa-mir-548f-1 hsa-mir-3670-2 hsa-mir-10400 hsa-mir-7705 hsa-mir-3913-1 hsa-mir-7114 hsa-mir-4772 hsa-mir-1843 hsa-mir-486-1 hsa-mir-455 hsa-mir-4314 hsa-mir-4633 hsa-mir-6886 hsa-mir-142 hsa-mir-124-1 hsa-mir-223 hsa-mir-199a-1 hsa-mir-4487
hsa-mir-6893 hsa-mir-12122 hsa-mir-146b hsa-mir-614 hsa-mir-5047 hsa-mir-1256 hsa-mir-6132 hsa-mir-4700 hsa-mir-6801 hsa-mir-6733 hsa-mir-4435-2 hsa-mir-6839 hsa-mir-3135a hsa-mir-1229 hsa-mir-1233-1 hsa-mir-12131 hsa-mir-4448 hsa-mir-10395 hsa-mir-562 hsa-mir-4754 hsa-mir-4440 hsa-mir-7843 hsa-mir-30e hsa-mir-4316 hsa-mir-8089
hsa-mir-191 hsa-mir-580 hsa-mir-4753 hsa-mir-5687 hsa-mir-4521 hsa-mir-9-1

microRNA set: GATA1
